Organism: Mus musculus
Source: miEAA, MirGeneDB High confidence precursor

microRNAs (403):
mmu-let-7a-1 mmu-let-7a-2 mmu-let-7b mmu-let-7c-1 mmu-let-7c-2 mmu-let-7d mmu-let-7e mmu-let-7f-1 mmu-let-7f-2 mmu-let-7g mmu-let-7i mmu-mir-100 mmu-mir-101a mmu-mir-101b mmu-mir-103-1 mmu-mir-103-2 mmu-mir-105 mmu-mir-106a mmu-mir-106b mmu-mir-107 mmu-mir-10a mmu-mir-10b mmu-mir-1193 mmu-mir-1197 mmu-mir-1198
mmu-mir-122 mmu-mir-124-1 mmu-mir-124-2 mmu-mir-124-3 mmu-mir-1247 mmu-mir-1249 mmu-mir-1251 mmu-mir-125a mmu-mir-125b-1 mmu-mir-125b-2 mmu-mir-1264 mmu-mir-126a mmu-mir-127 mmu-mir-128-1 mmu-mir-128-2 mmu-mir-129-1 mmu-mir-129-2 mmu-mir-1298 mmu-mir-1306 mmu-mir-130a mmu-mir-130b mmu-mir-132 mmu-mir-133a-1 mmu-mir-133a-2 mmu-mir-133b
mmu-mir-134 mmu-mir-135a-1 mmu-mir-135a-2 mmu-mir-135b mmu-mir-136 mmu-mir-137 mmu-mir-138-1 mmu-mir-138-2 mmu-mir-139 mmu-mir-140 mmu-mir-141 mmu-mir-142a mmu-mir-143 mmu-mir-144 mmu-mir-145a mmu-mir-146a mmu-mir-146b mmu-mir-147 mmu-mir-148a mmu-mir-148b mmu-mir-149 mmu-mir-150 mmu-mir-151 mmu-mir-152 mmu-mir-153
mmu-mir-154 mmu-mir-155 mmu-mir-15a mmu-mir-15b mmu-mir-16-1 mmu-mir-16-2 mmu-mir-17 mmu-mir-181a-1 mmu-mir-181a-2 mmu-mir-181b-1 mmu-mir-181b-2 mmu-mir-181c mmu-mir-181d mmu-mir-182 mmu-mir-183 mmu-mir-184 mmu-mir-185 mmu-mir-186 mmu-mir-187 mmu-mir-188 mmu-mir-18a mmu-mir-18b mmu-mir-190a mmu-mir-190b mmu-mir-191
mmu-mir-1912 mmu-mir-192 mmu-mir-1929 mmu-mir-1930 mmu-mir-1933 mmu-mir-1934 mmu-mir-193a mmu-mir-193b mmu-mir-194-1 mmu-mir-194-2 mmu-mir-1941 mmu-mir-1943 mmu-mir-1947 mmu-mir-1948 mmu-mir-1953 mmu-mir-1955 mmu-mir-1958 mmu-mir-195a mmu-mir-1960 mmu-mir-1962 mmu-mir-1964 mmu-mir-196a-1 mmu-mir-196a-2 mmu-mir-196b mmu-mir-199a-1
mmu-mir-199a-2 mmu-mir-199b mmu-mir-19a mmu-mir-19b-1 mmu-mir-19b-2 mmu-mir-1a-1 mmu-mir-1a-2 mmu-mir-200a mmu-mir-200b mmu-mir-200c mmu-mir-201 mmu-mir-202 mmu-mir-203 mmu-mir-204 mmu-mir-205 mmu-mir-206 mmu-mir-208a mmu-mir-208b mmu-mir-20a mmu-mir-20b mmu-mir-210 mmu-mir-211 mmu-mir-212 mmu-mir-214 mmu-mir-215
mmu-mir-216a mmu-mir-216b mmu-mir-217 mmu-mir-218-1 mmu-mir-218-2 mmu-mir-219a-1 mmu-mir-219a-2 mmu-mir-219b mmu-mir-219c mmu-mir-21a mmu-mir-22 mmu-mir-221 mmu-mir-222 mmu-mir-223 mmu-mir-224 mmu-mir-23a mmu-mir-23b mmu-mir-24-1 mmu-mir-24-2 mmu-mir-25 mmu-mir-26a-1 mmu-mir-26a-2 mmu-mir-26b mmu-mir-27a mmu-mir-27b
mmu-mir-28a mmu-mir-290a mmu-mir-291a mmu-mir-291b mmu-mir-292a mmu-mir-293 mmu-mir-294 mmu-mir-295 mmu-mir-296 mmu-mir-298 mmu-mir-299a mmu-mir-29a mmu-mir-29b-1 mmu-mir-29b-2 mmu-mir-29c mmu-mir-300 mmu-mir-301a mmu-mir-301b mmu-mir-302a mmu-mir-302b mmu-mir-302c mmu-mir-302d mmu-mir-3057 mmu-mir-3058 mmu-mir-3059
mmu-mir-3060 mmu-mir-3061 mmu-mir-3065 mmu-mir-3066 mmu-mir-3067 mmu-mir-3068 mmu-mir-3072 mmu-mir-3073a mmu-mir-3073b mmu-mir-3075 mmu-mir-3079 mmu-mir-3080 mmu-mir-3081 mmu-mir-3085 mmu-mir-3086 mmu-mir-3090 mmu-mir-3091 mmu-mir-3092 mmu-mir-3093 mmu-mir-3095 mmu-mir-3098 mmu-mir-3099 mmu-mir-30a mmu-mir-30b mmu-mir-30c-1
mmu-mir-30c-2 mmu-mir-30d mmu-mir-30e mmu-mir-31 mmu-mir-3101 mmu-mir-3105 mmu-mir-3109 mmu-mir-3110 mmu-mir-3112 mmu-mir-32 mmu-mir-320 mmu-mir-322 mmu-mir-323 mmu-mir-324 mmu-mir-325 mmu-mir-326 mmu-mir-328 mmu-mir-329 mmu-mir-33 mmu-mir-330 mmu-mir-331 mmu-mir-335 mmu-mir-337 mmu-mir-338 mmu-mir-339
mmu-mir-340 mmu-mir-342 mmu-mir-345 mmu-mir-346 mmu-mir-34a mmu-mir-34b mmu-mir-34c mmu-mir-350 mmu-mir-351 mmu-mir-3544 mmu-mir-361 mmu-mir-362 mmu-mir-363 mmu-mir-365-1 mmu-mir-365-2 mmu-mir-367 mmu-mir-369 mmu-mir-370 mmu-mir-374b mmu-mir-375 mmu-mir-376a mmu-mir-376b mmu-mir-376c mmu-mir-377 mmu-mir-378a
mmu-mir-379 mmu-mir-380 mmu-mir-381 mmu-mir-382 mmu-mir-383 mmu-mir-384 mmu-mir-409 mmu-mir-410 mmu-mir-411 mmu-mir-412 mmu-mir-421 mmu-mir-423 mmu-mir-425 mmu-mir-429 mmu-mir-431 mmu-mir-433 mmu-mir-448 mmu-mir-449a mmu-mir-449b mmu-mir-449c mmu-mir-450a-1 mmu-mir-450a-2 mmu-mir-450b mmu-mir-451a mmu-mir-452
mmu-mir-455 mmu-mir-463 mmu-mir-465a mmu-mir-465b-1 mmu-mir-465b-2 mmu-mir-465c-1 mmu-mir-465c-2 mmu-mir-465d mmu-mir-470 mmu-mir-471 mmu-mir-483 mmu-mir-485 mmu-mir-486a mmu-mir-487b mmu-mir-488 mmu-mir-489 mmu-mir-490 mmu-mir-491 mmu-mir-493 mmu-mir-494 mmu-mir-495 mmu-mir-496a mmu-mir-497a mmu-mir-499 mmu-mir-500
mmu-mir-501 mmu-mir-503 mmu-mir-504 mmu-mir-505 mmu-mir-509 mmu-mir-511 mmu-mir-532 mmu-mir-539 mmu-mir-540 mmu-mir-541 mmu-mir-542 mmu-mir-543 mmu-mir-544 mmu-mir-547 mmu-mir-551b mmu-mir-5621 mmu-mir-5626 mmu-mir-574 mmu-mir-582 mmu-mir-592 mmu-mir-598 mmu-mir-599 mmu-mir-615 mmu-mir-652 mmu-mir-653
mmu-mir-666 mmu-mir-667 mmu-mir-670 mmu-mir-671 mmu-mir-6715 mmu-mir-672 mmu-mir-673 mmu-mir-674 mmu-mir-675 mmu-mir-676 mmu-mir-700 mmu-mir-701 mmu-mir-708 mmu-mir-7211 mmu-mir-7220 mmu-mir-741 mmu-mir-742 mmu-mir-743a mmu-mir-743b mmu-mir-744 mmu-mir-758 mmu-mir-760 mmu-mir-7647 mmu-mir-770 mmu-mir-7a-1
mmu-mir-7a-2 mmu-mir-7b mmu-mir-802 mmu-mir-871 mmu-mir-872 mmu-mir-873a mmu-mir-874 mmu-mir-875 mmu-mir-877 mmu-mir-878 mmu-mir-879 mmu-mir-880 mmu-mir-881 mmu-mir-883a mmu-mir-883b mmu-mir-9-1 mmu-mir-9-2 mmu-mir-9-3 mmu-mir-92a-1 mmu-mir-92a-2 mmu-mir-92b mmu-mir-93 mmu-mir-935 mmu-mir-96 mmu-mir-98
mmu-mir-99a mmu-mir-99b None

microRNA set: High confidence MirGeneDB
